sorocarp stalk cell differentiation
Dictyostelium discoideum, Gene Ontology annotations

The process in which a relatively unspecialized cell acquires specialized features of a sorocarp stalk cell, any of the cellulose-covered cells that form the stalk of a sorocarp. An example of this process is found in Dictyostelium discoideum.

Identifier: GO:0031149
Synonyms: stalk cell differentiation
Parent terms: is a cell differentiation; part of sorocarp stalk development
Aspect: biological process
Evidence codes: IDA direct assay; IEA electronic annotation; IGI genetic interaction; IMP mutant phenotype

Genes annotated directly (28):
- rgaA (IQGAP-related protein): involved in, IMP PMID:9056774
- dmtA (O-methyltransferase family 2 protein): acts upstream of or within, IMP PMID:18402932
- rheb (Ras GTPase): acts upstream of or within, IMP PMID:39242621
- cpnA (copine A): acts upstream of or within, IMP PMID:20525180
- rapgapB (RapGAP/RanGAP domain-containing protein): involved in, IDA (part of sorocarp morphogenesis) PMID:19126673
- gtaC (GATA zinc finger domain-containing protein 3): acts upstream of or within, IMP PMID:18367552
- DDB_G0271806 (RapGAP/RanGAP domain-containing protein): involved in, IMP PMID:19284976
- DDB_G0290959 (hypothetical protein): acts upstream of or within, IMP PMID:20195510
- tgrC1 (IPT/TIG domain-containing protein): acts upstream of or within, IGI with DDB_G0267562 PMID:25894230
- DDB_G0272999 (polycystin-2-like protein): involved in, IMP PMID:38607049
- rbrA (C3HC4-type zinc finger-containing protein): acts upstream of or within, IMP PMID:17031003
- DDB_G0283983 (filamin/ABP280 repeat-containing protein): acts upstream of or within, IMP PMID:21389049
- DDB_G0267562 (hypothetical protein): acts upstream of or within, IGI with tgrC1 PMID:25894230
- tcf25 (Nulp1-type basic helix-loop-helix domain-containing protein): acts upstream of or within, IMP PMID:21468302
- sir2A (NAD(+)-dependent deacetylase, silent information regulator protein family protein): acts upstream of or within, IMP PMID:29872023
- DDB_G0282861 (hypothetical protein): acts upstream of or within, IMP PMID:39753197
- helF (DEAD/DEAH box helicase): acts upstream of or within, IMP PMID:16456031
- hd (Huntingtin family protein): acts upstream of or within, IMP PMID:30916411
- tagB (ABC transporter B family protein): acts upstream of or within, IMP PMID:7744252
- canA (CaM-dependent protein phosphatase, catalytic subunit): acts upstream of or within, IMP PMID:8855370
- DDB_G0274743 (MIZ-type zinc finger-containing protein): acts upstream of or within, IMP PMID:21933174
- stlA (beta-ketoacyl synthase family protein): involved in, IGI with stlB (occurs in DDANAT:0000008) PMID:24096661
- dhkD (HisK family protein kinase): acts upstream of or within, IMP PMID:24086589
- stlB (beta-ketoacyl synthase family protein): acts upstream of or within, IMP PMID:18402932 | involved in, IGI with stlA (occurs in DDANAT:0000008; occurs in DDANAT:0000406) PMID:24096661
- dstA (signal transducer and activator of transcription family protein): involved in, IMP PMID:10393118
- padA (nmrA-like family protein): acts upstream of or within, IMP PMID:18638468
- psenB (peptidase A22 family protein): acts upstream of or within, IGI with psenA PMID:24463814 | involved in, IEA
- psenA (peptidase A22 family protein): acts upstream of or within, IGI with psenB PMID:24463814 | involved in, IEA
